GO term: development of animal secondary female sexual characteristics
Species: Macaca mulatta
Database: Gene Ontology annotations
Description: The process whose specific outcome is the progression of the secondary female sexual characteristics over time, from their formation to the mature structures. In female mammals, examples include growth of axillary and pubic hair, breast development and menstrual periods. Their development occurs in response to sex hormone secretion.
Identifier: GO:0046543
Synonyms: development of secondary female sexual characteristics; development of secondary female sexual characteristics, sensu Metazoa
Parent terms: is a development of animal secondary sexual characteristics; part of female sex differentiation
Aspect: biological process
Evidence codes: IEP expression pattern

Genes annotated directly (1):
- IRF2BPL (interferon regulatory factor 2 binding protein like): involved in, IEP PMID:17627301
